hereditary spastic paraplegia 10
Mus musculus, Alliance of Genome Resources disease annotations

A hereditary spastic paraplegia that has material basis in mutation in the KIF5A gene on chromosome 12q13.

Identifier: DOID:0110763
Synonyms: autosomal dominant spastic paraplegia 10; autosomal dominant spastic paraplegia type 10; spastic paraplegia 10 with or without peripheral neuropathy; SPG10
Parent terms: is a autosomal dominant disease; is a hereditary spastic paraplegia
Evidence codes: IEA electronic annotation

Associated genes (2):
- Kif20a (kinesin family member 20A): implicated via orthology, IEA based on SMY1 (Sce)
- Kif5a (kinesin family member 5A): implicated via orthology, IEA based on KIF5A (Hsa)
